Organism: Danio rerio
Source: Alliance of Genome Resources disease annotations
Evidence codes: IEA electronic annotation

Associated genes (2):
- nfe2l2a (nfe2 like bZIP transcription factor 2a): implicated via orthology, IEA based on NFE2L2 (Hsa)
- nfe2l2b (nfe2 like bZIP transcription factor 2b): implicated via orthology, IEA based on NFE2L2 (Hsa)

Disease: immunodeficiency, developmental delay, and hypohomocysteinemia
An autosomal dominant intellectual developmental disorder characterized by immunodeficiency, mildly delayed psychomotor development, poor overall growth from infancy, and hypohomocysteinemia that has material basis in heterozygous mutation in the NFE2L2 gene on chromosome 2q31.
Identifier: DOID:0070747
Synonyms: IMDDHH
Parent terms: is a autosomal dominant intellectual developmental disorder; is a primary immunodeficiency disease; is a Developmental Disabilities; is a amino acid metabolic disorder
